microRNA set: TMEM107
Species: Homo sapiens
Database: miEAA, NPInter mature

microRNAs (49):
hsa-miR-101-3p, hsa-miR-105-3p, hsa-miR-1224-3p, hsa-miR-1245a, hsa-miR-1260a, hsa-miR-1260b, hsa-miR-1276, hsa-miR-1305, hsa-miR-1324, hsa-miR-1470, hsa-miR-186-3p, hsa-miR-18a-3p, hsa-miR-214-3p, hsa-miR-23a-3p, hsa-miR-23b-3p, hsa-miR-3065-3p, hsa-miR-3120-3p, hsa-miR-3121-3p, hsa-miR-3133, hsa-miR-3159, hsa-miR-3180-3p, hsa-miR-32-3p, hsa-miR-330-3p, hsa-miR-34a-3p, hsa-miR-374b-3p,
hsa-miR-421, hsa-miR-4290, hsa-miR-4291, hsa-miR-495-3p, hsa-miR-498-5p, hsa-miR-515-3p, hsa-miR-519e-3p, hsa-miR-521, hsa-miR-541-3p, hsa-miR-544a, hsa-miR-545-3p, hsa-miR-548d-3p, hsa-miR-570-3p, hsa-miR-573, hsa-miR-576-3p, hsa-miR-590-3p, hsa-miR-609, hsa-miR-652-3p, hsa-miR-7-1-3p, hsa-miR-7-2-3p, hsa-miR-718, hsa-miR-765, hsa-miR-935, hsa-miR-96-3p
